# pontocerebellar hypoplasia type 2

Organism: Homo sapiens
Source: GenCC gene-disease validity submissions

Genes (5):
- TSEN15 (tRNA splicing endonuclease subunit 15): supportive (autosomal recessive, Orphanet) PMID:27392077
- TSEN2 (tRNA splicing endonuclease subunit 2): supportive (autosomal recessive, Orphanet) PMID:23562994
- TSEN54 (tRNA splicing endonuclease subunit 54): supportive (autosomal recessive, Orphanet) PMID:20301773
- SEPSECS (Sep (O-phosphoserine) tRNA:Sec (selenocysteine) tRNA synthase): supportive (autosomal recessive, Orphanet) PMID:20920667
- TSEN34 (tRNA splicing endonuclease subunit 34): supportive (autosomal recessive, Orphanet) PMID:18711368

Identifier: MONDO:0016759
